microRNA set: cardiolipin biosynthetic process (GO:0032049)
Species: Homo sapiens
Database: miEAA, GO Annotations indirect mature

microRNAs (156):
hsa-miR-5688, hsa-miR-3689a-3p, hsa-miR-6515-5p, hsa-miR-3614-5p, hsa-miR-340-3p, hsa-miR-512-5p, hsa-miR-3187-3p, hsa-miR-19a-3p, hsa-miR-5787, hsa-miR-335-5p, hsa-miR-1234-3p, hsa-miR-1321, hsa-miR-6778-5p, hsa-miR-4684-5p, hsa-miR-6835-3p, hsa-miR-548ar-3p, hsa-miR-1224-3p, hsa-miR-2467-3p, hsa-miR-149-5p, hsa-miR-6499-3p, hsa-miR-6883-5p, hsa-miR-762, hsa-miR-603, hsa-miR-3612, hsa-miR-3689c,
hsa-miR-4691-5p, hsa-miR-6817-3p, hsa-miR-4701-5p, hsa-miR-23a-3p, hsa-miR-665, hsa-miR-302c-5p, hsa-miR-6780a-5p, hsa-miR-186-5p, hsa-miR-92a-2-5p, hsa-miR-6129, hsa-miR-375-3p, hsa-miR-7160-5p, hsa-miR-6756-3p, hsa-miR-7854-3p, hsa-miR-6500-3p, hsa-miR-6134, hsa-miR-100-3p, hsa-miR-6872-5p, hsa-miR-4435, hsa-miR-4695-5p, hsa-miR-548f-3p, hsa-miR-3941, hsa-miR-1260b, hsa-miR-4510, hsa-miR-374b-5p,
hsa-miR-4271, hsa-miR-552-5p, hsa-miR-6894-5p, hsa-miR-4492, hsa-miR-1827, hsa-miR-30d-5p, hsa-miR-4768-3p, hsa-miR-329-3p, hsa-miR-485-5p, hsa-miR-5196-5p, hsa-miR-5004-5p, hsa-miR-744-5p, hsa-miR-377-5p, hsa-miR-8485, hsa-miR-199a-5p, hsa-miR-5001-5p, hsa-miR-4778-3p, hsa-miR-7977, hsa-miR-23b-3p, hsa-miR-4725-3p, hsa-miR-3929, hsa-miR-4739, hsa-miR-6752-3p, hsa-miR-4283, hsa-miR-548s,
hsa-miR-4489, hsa-miR-650, hsa-miR-548a-3p, hsa-miR-4728-5p, hsa-miR-6792-3p, hsa-miR-30b-3p, hsa-miR-455-3p, hsa-miR-4478, hsa-miR-9-3p, hsa-miR-6086, hsa-miR-5690, hsa-miR-23c, hsa-miR-4498, hsa-miR-362-3p, hsa-miR-6749-3p, hsa-miR-103a-2-5p, hsa-miR-4756-5p, hsa-miR-7-2-3p, hsa-miR-6783-5p, hsa-miR-1910-3p, hsa-miR-4711-5p, hsa-miR-141-3p, hsa-miR-338-3p, hsa-miR-527, hsa-miR-6133,
hsa-miR-7113-3p, hsa-miR-185-3p, hsa-miR-130a-5p, hsa-miR-3664-3p, hsa-miR-1249-5p, hsa-miR-4537, hsa-miR-548o-3p, hsa-miR-3151-5p, hsa-miR-149-3p, hsa-miR-6779-5p, hsa-miR-7-5p, hsa-miR-6130, hsa-miR-7-1-3p, hsa-miR-1260a, hsa-miR-6875-3p, hsa-miR-26b-3p, hsa-miR-19b-3p, hsa-miR-7162-3p, hsa-miR-6785-5p, hsa-miR-1233-5p, hsa-miR-6827-3p, hsa-miR-1273h-5p, hsa-miR-548e-3p, hsa-miR-4505, hsa-miR-652-3p,
hsa-miR-548av-3p, hsa-miR-330-3p, hsa-miR-3689b-3p, hsa-miR-3937, hsa-miR-548az-3p, hsa-miR-1323, hsa-let-7c-5p, hsa-miR-7154-3p, hsa-miR-6884-5p, hsa-miR-26b-5p, hsa-miR-125a-5p, hsa-miR-7107-5p, hsa-miR-588, hsa-miR-6771-3p, hsa-miR-510-5p, hsa-miR-124-3p, hsa-miR-6799-5p, hsa-miR-6797-5p, hsa-miR-518a-5p, hsa-miR-6511a-5p, hsa-miR-4779, hsa-miR-4257, hsa-miR-7106-5p, hsa-miR-6127, hsa-miR-4433a-3p,
hsa-miR-1-3p, hsa-miR-495-3p, hsa-miR-6516-5p, hsa-miR-4747-5p, hsa-miR-6780b-5p, hsa-miR-6840-3p
